# embryonic liver development

Organism: Sus scrofa
Source: Gene Ontology annotations
Aspect: biological process
Evidence codes: IEA electronic annotation

The process occurring during the embryonic phase whose specific outcome is the progression of the liver over time, from its formation to the mature structure.

Genes annotated directly (1):
- TGFB1 (transforming growth factor beta 1): involved in, IEA

Identifier: GO:1990402
Parent terms: is a embryonic organ development
